Organism: Saccharomyces cerevisiae
Source: YeastEnrichr library GO Biological Process 2018
Set type: genes annotated to a Gene Ontology biological process

Genes (39):
- ACE2 (DNA-binding transcription factor ACE2)
- BCK2 (Bck2p)
- CDC28 (cyclin-dependent serine/threonine-protein kinase CDC28)
- CDC34 (SCF E2 ubiquitin-protein ligase catalytic subunit CDC34)
- CDC4 (SCF ubiquitin ligase complex subunit CDC4)
- CDC53 (cullin CDC53)
- CDC6 (AAA family ATPase CDC6)
- CLB5 (B-type cyclin CLB5)
- CLB6 (B-type cyclin CLB6)
- CLN3 (cyclin CLN3)
- CTR9 (Ctr9p)
- GRR1 (SCF ubiquitin ligase complex subunit GRR1)
- HOS3 (histone deacetylase)
- HPC2 (Hpc2p)
- HRT1 (SCF ubiquitin ligase complex subunit HRT1)
- MET30 (ubiquitin-binding SDF ubiquitin ligase complex subunit MET30)
- MSA1 (Msa1p)
- MSA2 (Msa2p)
- PAF1 (Paf1p)
- PCL9 (Pcl9p)
- PHO85 (cyclin-dependent serine/threonine-protein kinase PHO85)
- PPH21 (phosphoprotein phosphatase 2A catalytic subunit PPH21)
- PPH22 (phosphoprotein phosphatase 2A catalytic subunit PPH22)
- PTK2 (protein kinase PTK2)
- RPD3 (histone deacetylase RPD3)
- RRD1 (peptidylprolyl isomerase RRD1)
- SAP155 (Sap155p)
- SAP185 (Sap185p)
- SAP190 (Sap190p)
- SAP4 (Sap4p)
- SAT4 (serine/threonine protein kinase SAT4)
- SHS1 (septin SHS1)
- SIC1 (cyclin-dependent protein serine/threonine kinase inhibiting protein SIC1)
- SIT4 (type 2A-related serine/threonine-protein phosphatase SIT4)
- SKP1 (SCF ubiquitin ligase subunit SKP1)
- STB1 (Stb1p)
- SWI5 (DNA-binding transcription factor SWI5)
- VHS1 (putative serine/threonine protein kinase VHS1)
- YRB1 (Ran GTPase-binding protein YRB1)

Gene list: G1/S transition of mitotic cell cycle (GO:0000082)
